Aplasia/Hypoplasia of the scapulae
Homo sapiens, Human Phenotype Ontology gene annotations

Identifier: HP:0006713
Synonyms: Absent/small shoulder blade; Absent/underdeveloped shoulder blade
Parent terms: is a Abnormal scapula morphology; is a Aplasia/Hypoplasia involving bones of the thorax
Child terms with annotated genes: Hypoplastic scapulae (30)

Genes with this phenotype in their diseases (2):
- FIG4 (FIG4 phosphoinositide 5-phosphatase): Yunis-Varon syndrome (ORPHA:3472, occasional)
- VAC14 (VAC14 component of PIKFYVE complex): Yunis-Varon syndrome (ORPHA:3472, occasional)

Further genes annotated to more specific terms (29):
FGFR1 PCNT RSPO2 TBX3 SLC35D1 TRIP11 WDR35 DYM SCARF2 INPPL1 TBX5 FLNA COL2A1 FGFR3 RIPK4 COL11A1 NSDHL DLK1 TBX15 RUNX2 SOX9 ACTB MEG3 POR COL11A2
PSMB8 GSC RTL1 GNPTAB
